Cell type: Macrophage, Bone
Species: Mus musculus
Database: CellMarker 2.0
Cell Ontology: CL:0000235
Papers: Erythromyeloid progenitors give rise to a population of osteoclasts that contribute to bone homeostasis and repair. Nature cell biology 2020 (PMID 31907410) | Cellular Heterogeneity and Lineage Restriction during Mouse Digit Tip Regeneration at Single-Cell Resolution. Developmental cell 2020 (PMID 32097654) | Heme-stress activated NRF2 skews fate trajectories of bone marrow cells from dendritic cells towards red pulp-like macrophages in hemolytic anemia. Cell death and differentiation 2022 (PMID 35031770)
Tissue: Bone
Condition: normal

Marker genes (5):
- Adgre1 (adhesion G protein-coupled receptor E1): reported as F4/80; experiment (PMID 31907410, 32097654)
- C1qa (complement component 1, q subcomponent, alpha polypeptide): experiment (PMID 32097654)
- Csf1r (colony stimulating factor 1 receptor): experiment (PMID 35031770)
- Lyz2 (lysozyme 2): experiment (PMID 32097654)
- Top2a (topoisomerase (DNA) II alpha): experiment (PMID 32097654)
